ribosylnicotinamide kinase activity
Saccharomyces cerevisiae S288C, Gene Ontology annotations

Catalysis of the reaction: beta-nicotinamide D-riboside + ATP = beta-nicotinamide D-ribonucleotide + ADP + H+.

Identifier: GO:0050262
Synonyms: nicotinamide riboside kinase activity
Parent terms: is a kinase activity; is a phosphotransferase activity, alcohol group as acceptor
Aspect: molecular function
Evidence codes: IBA biological aspect of ancestor; IDA direct assay; IEA electronic annotation; ISS sequence or structural similarity; RCA reviewed computational analysis

Genes annotated directly (1):
- NRK1 (ribosylnicotinamide kinase): enables, IDA PMID:15137942; IEA; ISS; IBA; 3 more
